LIN28
Homo sapiens, miEAA, TransmiR Transcription factors precursor

microRNAs (8):
hsa-let-7a-5p hsa-let-7b hsa-let-7c hsa-let-7d hsa-let-7e hsa-let-7f-5p hsa-let-7g hsa-let-7i
